Organism: Homo sapiens
Source: Harmonizome dataset TISSUES Text-mining Tissue Protein Expression Evidence Scores
Set type: tissue
Association: protein-tissue associations from automated text-mining of biomedical literature
Measurement: association by text-mining

Genes (283):
RUNX2, ALPL, BGLAP, ALPG, ALPP, BMP2, SP7, IBSP, PSMC6, SPP1, TNFRSF11B, PTH, MAPK14, BMP4, TGFB1, TNFSF11, JUN, PTHLH, IL6, MSX2, DLX5, NPNT, FGF2, NOG, IGF1,
COL1A1, FN1, BMP7, BMP3, BMP6, AKT1, ACP3, FOS, PTGS2, MMP13, PTH1R, WNT3A, TNF, NFATC1, SLC20A1, VDR, TXLNG, MAPK8, CDH11, PHEX, CTSK, SOST, LOX, PLAA, SPARC,
SMAD5, GDF2, DKK1, RNF185, ATF4, CASP3, CASR, LRP5, HELLS, IL1A, MEPE, PDIA3, CREB1, SUPT3H, OGN, ZNF384, IGFBP6, FOSL1, FGFR2, SLC23A2, PPP1R12A, FGF1, RGN, ELF4, GJA1,
MOSPD1, BGN, PLOD3, COL1A2, PLOD2, VCL, PLOD1, TGM2, GGPS1, ATP5PB, UBAP2L, ESR1, TOB2, NELL1, MOSPD2, MGP, BMP1, ID1, POSTN, ALB, TRAM2, MRAS, TMEM119, FGF23, IL1B,
PTGS1, GALNT7, NPPC, FIGNL1, PRDX5, GSK3B, BMP8B, LNX2, SMURF1, SMAD9, PDGFB, EDN1, SLC20A2, CHD9, ATP5PD, SPP2, PPIP5K1, TMED2, SMAD4, PLA2G1B, MMP9, UCMA, SMAD2, BAX, EGR1,
ITGA8, CDH2, PKDCC, PBX1, TNFRSF11A, WNT10B, FST, PGF, IGFBP5, MGAM, SEBOX, NPR2, PTGDS, PCDH8, PPARG, KCNU1, MAPK3, OMD, SESN3, MELK, TMEM176B, GLRX5, EAPP, WASF2, CCND1,
PRKD1, BMPR2, SRC, S100A6, KNG1, IL17B, SIRT1, SFRP4, SLC6A6, TAFAZZIN, NFIL3, CLCN4, SMAD6, SRCAP, TNFSF12, CALM3, CALM2, AKT2, CALM1, LECT2, EIF2AK3, PSMD11, USP5, GTF2F1, DCN,
MOSPD3, CITED1, BRINP3, MMP2, NFAT5, ENPP1, CUTA, WWTR1, LTBP3, PTGFRN, IL17RE, NCAPD2, RAB24, EI24, LTBP2, ETF1, H4C9, H4C6, H4C14, H4C8, GNAQ, H4C2, H4C11, H4C12, H4C15,
H4C3, H4C1, H4C5, H4C4, LUM, H4C16, H4C13, ELK1, CCAR1, HNF4A, FGFR1, HIVEP1, MYOD1, CNN2, DKK2, TNFRSF12A, VEGFA, IL17RD, MAB21L1, HSPA4, NRP1, RGS2, FLT1, ELOVL3, CALCR,
NR3C1, MMP1, PDCL3, CAST, TUB, ROR2, H3C8, H3C4, H3C12, H3C7, H3C11, H3C2, P2RX7, TUBB2B, DVL2, WNT5A, SHH, DLX3, CALCA, SESN1, SATB2, AXIN2, NPSR1, GNA15, CHRD,
ADCY2, GDF5, MMD, GNA11, H3C6, GLO1, LOXL2, CNOT8, MAP2K3, LOXL1, NFATC3, H3C3, ATIC, H3C10, BMPR1A, RNF11, ITGB1, ULK1, H3C1, CLEC2D, GHSR, ANXA5, CREB3L3, CDC6, CCN1,
ATP5F1A, CREB3L2, ACVR1, RAP2B, GFER, RAB1B, OGT, SAR1A

Gene set: osteogenic cell line
